# Small nucleolar RNA host genes

Organism: Homo sapiens
Source: HGNC gene groups

In the human genome, most snoRNA genes are located within the introns of other 'host' genes. Such snoRNA host genes can be either protein-coding or non-coding. References: PMID:17468437, PMID:8721999.

Small nucleolar RNA protein coding host genes (145):
- CNOT1 (CCR4-NOT transcription complex subunit 1)
- RPL18A (ribosomal protein L18a)
- PABPC4 (poly(A) binding protein cytoplasmic 4)
- CHD3 (chromodomain helicase DNA binding protein 3)
- RPL10 (ribosomal protein L10)
- PUM1 (pumilio RNA binding family member 1)
- SLC47A1 (solute carrier family 47 member 1)
- RPS2 (ribosomal protein S2)
- EEF1E1 (eukaryotic translation elongation factor 1 epsilon 1)
- NOP56 (NOP56 ribonucleoprotein)
- PRRC2B (proline rich coiled-coil 2B)
- RC3H2 (ring finger and CCCH-type domains 2)
- PPP1R8 (protein phosphatase 1 regulatory subunit 8)
- POR (cytochrome p450 oxidoreductase)
- RPSA (ribosomal protein SA)
- GNL3 (G protein nucleolar 3)
- RBMX (RNA binding motif protein X-linked)
- PRPF39 (pre-mRNA processing factor 39)
- CWF19L1 (CWF19 like cell cycle control factor 1)
- RPL37 (ribosomal protein L37)
- COP1 (COP1 E3 ubiquitin ligase)
- UBAP2L (ubiquitin associated protein 2 like)
- TIMM23 (translocase of inner mitochondrial membrane 23)
- RPS3A (ribosomal protein S3A)
- DDX39B (DExD-box helicase 39B)
- UBAP2 (ubiquitin associated protein 2)
- ZBED3 (zinc finger BED-type containing 3)
- RPL23A (ribosomal protein L23a)
- DDX55 (DEAD-box helicase 55)
- TSR1 (TSR1 ribosome maturation factor)
- EIF4A1 (eukaryotic translation initiation factor 4A1)
- PTCD3 (pentatricopeptide repeat domain 3)
- HSPA9 (heat shock protein family A (Hsp70) member 9)
- RPL30 (ribosomal protein L30)
- TIPIN (TIMELESS interacting protein)
- RPL23 (ribosomal protein L23)
- KHDC4 (KH domain containing 4, pre-mRNA splicing factor)
- KIF24 (kinesin family member 24)
- RPL12 (ribosomal protein L12)
- ODC1 (ornithine decarboxylase 1)
- RPL17 (ribosomal protein L17)
- NAP1L4 (nucleosome assembly protein 1 like 4)
- WDR43 (WD repeat domain 43)
- RABGGTB (Rab geranylgeranyltransferase subunit beta)
- RANBP1 (RAN binding protein 1)
- RPS3 (ribosomal protein S3)
- RAB1B (RAB1B, member RAS oncogene family)
- SF3B3 (splicing factor 3b subunit 3)
- NOL11 (nucleolar protein 11)
- AP1G1 (adaptor related protein complex 1 subunit gamma 1)
- RPS20 (ribosomal protein S20)
- CKAP5 (cytoskeleton associated protein 5)
- ZNF157 (zinc finger protein 157)
- RPL32 (ribosomal protein L32)
- CHD8 (chromodomain helicase DNA binding protein 8)
- CSKMT (citrate synthase lysine methyltransferase)
- ATP2B4 (ATPase plasma membrane Ca2+ transporting 4)
- RPS13 (ribosomal protein S13)
- CHD4 (chromodomain helicase DNA binding protein 4)
- SLC25A3 (solute carrier family 25 member 3)
- NUCLEOLIN (nucleolin multifunctional protein)
- ERLIN1 (ER lipid raft associated 1)
- IARS1 (isoleucyl-tRNA synthetase 1)
- MAGED4B (MAGE family member D4B)
- SRGAP2 (SLIT-ROBO Rho GTPase activating protein 2)
- RACK1 (receptor for activated C kinase 1)
- PPAN (peter pan homolog)
- OSCP1 (organic solute carrier partner 1)
- AMMECR1 (AMMECR nuclear protein 1)
- ANKRD27 (ankyrin repeat domain 27)
- MATR3 (matrin 3)
- RPL27A (ribosomal protein L27a)
- RAB30 (RAB30, member RAS oncogene family)
- RAB3GAP2 (RAB3 GTPase activating non-catalytic protein subunit 2)
- HTR2C (5-hydroxytryptamine receptor 2C)
- VPS13D (vacuolar protein sorting 13 homolog D)
- CEP295 (centrosomal protein 295)
- AIMP2 (aminoacyl tRNA synthetase complex interacting multifunctional protein 2)
- DKC1 (dyskerin pseudouridine synthase 1)
- SRCAP (Snf2 related CREBBP activator protein)
- RPS12 (ribosomal protein S12)
- NOP58 (NOP58 ribonucleoprotein)
- MRPL3 (mitochondrial ribosomal protein L3)
- RPLP2 (ribosomal protein lateral stalk subunit P2)
- COBLL1 (cordon-bleu WH2 repeat protein like 1)
- CCNB1IP1 (cyclin B1 interacting protein 1)
- PARP16 (poly(ADP-ribose) polymerase family member 16)
- FASTKD4 (FASTK mitochondrial RNA regulator 4)
- HAUS6 (HAUS augmin like complex subunit 6)
- FOCAD (focadhesin)
- EIF4A2 (eukaryotic translation initiation factor 4A2)
- RPL5 (ribosomal protein L5)
- CASP3 (caspase 3)
- GTF2A1 (general transcription factor IIA subunit 1)
- RPL3 (ribosomal protein L3)
- EIF3A (eukaryotic translation initiation factor 3 subunit A)
- TCP1 (t-complex 1)
- C19orf48P (chromosome 19 open reading frame 48, pseudogene)
- TPT1 (tumor protein, translationally-controlled 1)
- URB1 (URB1 ribosome biogenesis factor)
- MAGED2 (MAGE family member D2)
- IPO7 (importin 7)
- AAK1 (AP2 associated kinase 1)
- ATP6V0E1 (ATPase H+ transporting V0 subunit e1)
- SNRPB (small nuclear ribonucleoprotein polypeptides B and B1)
- RPL7A (ribosomal protein L7a)
- PRRC2A (proline rich coiled-coil 2A)
- EIF4G1 (eukaryotic translation initiation factor 4 gamma 1)
- EIF1AX (eukaryotic translation initiation factor 1A X-linked)
- RPL13 (ribosomal protein L13)
- JAM3 (junctional adhesion molecule 3)
- ATP5F1B (ATP synthase F1 subunit beta)
- SNX5 (sorting nexin 5)
- TRO (trophinin)
- PKN2 (protein kinase N2)
- DGLUCY (D-glutamate cyclase)
- SMARCC1 (SWI/SNF related BAF chromatin remodeling complex subunit C1)
- TNPO2 (transportin 2)
- KANSL2 (KAT8 regulatory NSL complex subunit 2)
- TIMM23B (translocase of inner mitochondrial membrane 23 homolog B)
- RPS11 (ribosomal protein S11)
- RPS8 (ribosomal protein S8)
- RPL4 (ribosomal protein L4)
- EIF5 (eukaryotic translation initiation factor 5)
- EP400 (E1A binding protein p400)
- USP34 (ubiquitin specific peptidase 34)
- CCAR1 (cell division cycle and apoptosis regulator 1)
- EIF4G2 (eukaryotic translation initiation factor 4 gamma 2)
- ASTN2 (astrotactin 2)
- MED24 (mediator complex subunit 24)
- AP1B1 (adaptor related protein complex 1 subunit beta 1)
- MBD2 (methyl-CpG binding domain protein 2)
- EEF1B2 (eukaryotic translation elongation factor 1 beta 2)
- MAGED4 (MAGE family member D4)
- RPL37A (ribosomal protein L37a)
- RPL21 (ribosomal protein L21)
- EEF2 (eukaryotic translation elongation factor 2)
- CCT6A (chaperonin containing TCP1 subunit 6A)
- RPL39 (ribosomal protein L39)
- SRGAP2B (SLIT-ROBO Rho GTPase activating protein 2B)
- TAF1D (TATA-box binding protein associated factor, RNA polymerase I subunit D)
- KIF2C (kinesin family member 2C)
- TOMM20 (translocase of outer mitochondrial membrane 20)
- PPP2R5A (protein phosphatase 2 regulatory subunit B'alpha)
- PHLPP2 (PH domain and leucine rich repeat protein phosphatase 2)

Small nucleolar RNA non-coding host genes (SNHG) (37):
- SNHG7 (small nucleolar RNA host gene 7)
- SNHG17 (small nucleolar RNA host gene 17)
- ZFAS1 (ZNFX1 antisense RNA 1)
- SNHG31 (small nucleolar RNA host gene 31)
- SNHG20 (small nucleolar RNA host gene 20)
- MEG8 (maternally expressed 8, small nucleolar RNA host gene)
- SNHG16 (small nucleolar RNA host gene 16)
- SNHG12 (small nucleolar RNA host gene 12)
- SNHG8 (small nucleolar RNA host gene 8)
- SNHG28 (small nucleolar RNA host gene 28)
- SNHG10 (small nucleolar RNA host gene 10)
- SNHG1 (small nucleolar RNA host gene 1)
- SNHG33 (small nucleolar RNA host gene 33)
- SNHG26 (small nucleolar RNA host gene 26)
- SNHG25 (small nucleolar RNA host gene 25)
- RPL32P3 (ribosomal protein L32 pseudogene 3)
- CCT6A2P (chaperonin containing TCP1 family member 6A2, pseudogene)
- SNHG19 (small nucleolar RNA host gene 19)
- EPB41L4A-AS1 (EPB41L4A antisense RNA 1)
- SNHG14 (small nucleolar RNA host gene 14)
- SNHG21 (small nucleolar RNA host gene 21)
- SNHG4 (small nucleolar RNA host gene 4)
- SNHG27 (small nucleolar RNA host gene 27)
- SNHG32 (small nucleolar RNA host gene 32)
- SNHG6 (small nucleolar RNA host gene 6)
- SNHG3 (small nucleolar RNA host gene 3)
- SNHG9 (small nucleolar RNA host gene 9)
- CCT6A3P (chaperonin containing TCP1 family member 6A3, pseudogene)
- SNHG11 (small nucleolar RNA host gene 11)
- SNHG30 (small nucleolar RNA host gene 30)
- SNHG29 (small nucleolar RNA host gene 29)
- DANCR (differentiation antagonizing non-protein coding RNA)
- SNHG22 (small nucleolar RNA host gene 22)
- SNHG15 (small nucleolar RNA host gene 15)
- GAS5 (growth arrest specific 5)
- SNHG5 (small nucleolar RNA host gene 5)
- SNHG18 (small nucleolar RNA host gene 18)

Identifier: HGNC group 1838
Child terms with annotated genes: Small nucleolar RNA protein coding host genes (145); Small nucleolar RNA non-coding host genes (SNHG) (37)
